Organism: Homo sapiens
Source: Enrichr library Jensen COMPARTMENTS
Set type: proteins located in a subcellular compartment
Resource: http://compartments.jensenlab.org/

Genes (15):
PPP2R5D PTPA PPP2R3A PPP2R3B PPP2R2C PPP2R5B PPP2CA PPP2R2D PPP2R2A CYCS PPP2R5E PPP2CB PPP2R1A PPP2R5C PPP2R2B

Gene set: Protein phosphatase type 2A complex
